Compound: benzamidine
Species: Homo sapiens
Database: DSigDB
Evidence: text mining of abstracts

Genes named with it (2):
- F9 (coagulation factor IX): PMID 20148287, 23927973, 20806901, 20148533, 19835976, 19835976
- PRSS3 (serine protease 3): PMID 21881302, 21259443, 23553839, 20806901, 23524020, 22098354
